protein kinase A binding
Xenopus tropicalis, Gene Ontology annotations

Binding to a protein kinase A.

Identifier: GO:0051018
Synonyms: PKA binding
Parent terms: is a protein binding
Child terms with annotated genes: protein kinase A catalytic subunit binding (4); protein kinase A regulatory subunit binding (11)
Aspect: molecular function
Evidence codes: IBA biological aspect of ancestor; IEA electronic annotation

Genes annotated directly (3):
- akap7.2 (A-kinase anchoring protein 7 gene 2): enables, IEA
- akap10 (A-kinase anchoring protein 10): enables, IEA
- akap12 (A-kinase anchoring protein 12): enables, IEA

Genes annotated directly: enables, IBA (4):
akap11, akap17a, gskip, sphkap

Further genes annotated to more specific terms (15):
akap1, akap14, akap7, akap8, akap8l, akap9, prkaca, prkar1a, prkar1b, prkar2a, prkar2b, prrc1, wasf1, wasf2, wasf3
